# GO0042428 serotonin metabolic process

Organism: Mus musculus
Source: miEAA, miRWalk GO mature

microRNAs (8):
- mmu-let-7b-5p
- mmu-miR-124-3p
- mmu-miR-15a-5p
- mmu-miR-181a-5p
- mmu-miR-190a-5p
- mmu-miR-19b-3p
- mmu-miR-301b-3p
- mmu-miR-7b-5p
